Transcription factor: HOXD9 (homeobox D9)
Species: Homo sapiens
Database: ChEA3 tissue library, liver
Content: genes co-expressed with the factor in samples of this tissue

Co-expressed genes (300):
HOXD8, HOXD10, HOXD3, HOXC9, LHX3, SLC6A8, EN2, SBK3, TBX1, HOXC10, LY6K, HOXA11, PODXL2, LRFN4, HOXD11, NKX3-2, TRIP13, FOXL2, BEGAIN, RPL35, SIX2, GBX2, DNAAF5, PKN3, NELFB,
PPP1R14B, TKT, HOXC11, PPM1G, PLP2, ANKRD13B, HOXC13, CENPB, HCN2, RPL12, MYO1E, WHRN, ZIC2, LINC03040, ZMYND19, CEP55, CIZ1, HHIPL2, HOXC6, HOXA13, EEF1A2, PALM, PDAP1, EDC3, TEX36,
SLC7A5, MFSD12, CCT5, HOXA10, KIAA1549, FBXL16, AATF, FOXE1, SLC6A7, DMRTA2, IGFL1P1, WNT10B, NPTX1, FTSJ1, HMX3, SH3GL2, HOXC5, CCN5, BARX1, NRN1, CCDC166, HPCAL1, FOXN1, KCNJ12, SLX9,
PAX3, PRPF19, GTF2IRD1, RP11-736N17.9, FABP3, TCOF1, CAD, CALHM3, GPATCH4, EMD, ZNF579, HIGD1B, EIF1P4, GPR156, UBE2M, TRABD2A, TLX3, RP11-443P15.2, DLX4, SCARA5, SP9, FOLR1, CITED1, RNF182, NKD2,
NME2, LRP8, GLP2R, DDX54, GAL, PASD1, YBX1, FZD10, PRKAA2, IRAK1, FLYWCH2, STX10, PPP2R2C, MRPL12, APEX2, PLCB3, STIP1, MYO10, LONP1, RPL8, SNRPA, ENTREP3, CCDC34, CTC-295J13.3, IMPDH1,
UCK2, ODAD2, TRAF2, LAS1L, CHRM4, ART1, HPDL, KIF26A, BASP1, CDC25B, SF3B4, TRIM16L, SWAP70, URM1, MPP2, CCT3, FTLP12, RP11-573D15.1, TMEM178B, FAM81A, RP11-546B8.6, FOXM1, G6PC3, MMP17, SPMAP2,
PHF19, HMG20B, HOXC4, PFKM, KCTD17, PABPC1, BACE2, OR2Z1, DIO2, NUP188, LGI3, AC027612.4, RP11-810P12.1, CBY3, NEUROG2, SLC16A6, KCNJ18, LLNLR-271C9.1, CLPTM1L, IPO9, CEP72, JPH3, CRTC3, FAM50A, HNRNPA1P38,
MCM2, DUS1L, NCOR2, VPS72, HOMER3, DDX49, ADCY3, RP11-666O2.4, CCDC140, RIBC2, RABL6, AC016717.1, EN1, LPCAT1, KRTAP4-1, NCR3LG1, MCIDAS, PTDSS1, CDKN2C, MPP3, PTDSS2, NUAK1, REXO4, ENTR1, GPR50,
SET, PIR, FOXL2NB, TAF6, HORMAD1, UNCX, SPINK13, SPATS2, SLC39A1, CCDC124, GPKOW, CTD-2228K2.2, NCS1, CLN6, MRM1, MN1, RAC3, C11orf86, DHX30, SMIM45, TMEM250, SRM, RNF187, TRIP6, HAX1,
ABCF2, SART1, PLXND1, PRSS21, FXYD2, SSRP1, SMC1A, CHAF1A, RP11-5P18.10, VARS1, SULT4A1, HOXC8, METTL27, RPLP0, ASPNAT, ASPHD1, SENP3, ONECUT1, MAF1, NTSR2, PSMB4, GPRIN1, ATAD3A, TEAD4, RP11-811O14.1,
ABCA3, EFTUD2, FAM131C, THRA, SPDL1, SPINK5, ZNF282, TRAP1, AHRR, ABL1, RAB35, ALYREF, UPF3B, PKN1, SLC41A3, GATA2, HOXA9, TONSL, NYAP2, OR51B4, NUB1, OGDH, EDF1, RP11-644F5.15, BSG,
FBL, EIF5A, IER5L, PUS1, CDKN2A, CBX8, SLC12A3, CCT7, RPL7P3, TRIM65, HSF1, EIF3B, SHISAL1, PDHA1, RPL27A, DRGX, DHDH, ARHGDIA, AJM1, MTX1, RPL37, IQGAP3, CCDC102A, DBF4B, EGFL7
